# Stromal cells in Lung

Organism: Homo sapiens
Source: Enrichr library Descartes Cell Types and Tissue 2021
Set type: marker genes of a cell type
Resource: https://descartes.brotmanbaty.org/bbi/human-gene-expression-during-development/

Genes (50):
ABCA6, AGMO, ASPA, BMP5, CACNA1C-IT3, CACNA1D, CACNA1G, CATSPERT, COL13A1, CYP27C1, FAP, FGF7, FGFR4, FREM1, GABRG3, HPSE2, HSD11B1, ITGA8, KIF25, LAMA2, LSAMP-AS1, LUM, MIR1245A, MIR145, MIR218-1,
MMP23B, MUSK, MYOCD, OCA2, PDGFRA, PGR, PHEX, PRR16, PTH1R, RGS13, RSPO2, S1PR3, SLIT2, SLIT2-IT1, TDO2, TEX15, TM6SF2, TMEM132C, TRHDE, TULP1, TVP23CP1, VEGFD, XPNPEP2, ZNF385D, ZNF385D-AS2
